# N-acetylglucosamine metabolic process (GO:0006044)

Organism: Mus musculus
Source: miEAA, GO Annotations indirect mature

microRNAs (32):
mmu-miR-129-5p mmu-miR-15a-5p mmu-miR-17-5p mmu-miR-182-5p mmu-miR-19b-3p mmu-miR-200b-3p mmu-miR-200c-3p mmu-miR-223-3p mmu-miR-24-3p mmu-miR-301b-3p mmu-miR-30a-5p mmu-miR-30b-5p mmu-miR-30c-5p mmu-miR-30d-5p mmu-miR-30e-5p mmu-miR-335-3p mmu-miR-344d-3p mmu-miR-344e-3p mmu-miR-34b-5p mmu-miR-369-3p mmu-miR-384-5p mmu-miR-410-3p mmu-miR-429-3p mmu-miR-452-5p mmu-miR-466d-5p
mmu-miR-466f-5p mmu-miR-466i-5p mmu-miR-466k mmu-miR-466l-5p mmu-miR-741-3p mmu-miR-7b-5p mmu-miR-96-5p
